Organism: Homo sapiens
Source: Enrichr library PFOCR Pathways 2023
Set type: genes read from a pathway figure of a published paper
Resource: https://pfocr.wikipathways.org/

Genes (82):
- ACVR2B (activin A receptor type 2B)
- ATF4 (activating transcription factor 4)
- BDNF (brain derived neurotrophic factor)
- BTK (Bruton tyrosine kinase)
- CALB1 (calbindin 1)
- CCL12
- CCL2 (C-C motif chemokine ligand 2)
- CD200 (CD200 molecule)
- CD40 (CD40 molecule)
- CD79B (CD79b molecule)
- CD86 (CD86 molecule)
- CNTF (ciliary neurotrophic factor)
- CREB5 (cAMP responsive element binding protein 5)
- DDIT3 (DNA damage inducible transcript 3)
- DUSP10 (dual specificity phosphatase 10)
- EGR1 (early growth response 1)
- FAS (Fas cell surface death receptor)
- FOS (Fos proto-oncogene, AP-1 transcription factor subunit)
- GABRA2 (gamma-aminobutyric acid type A receptor subunit alpha2)
- GABRA4 (gamma-aminobutyric acid type A receptor subunit alpha4)
- GABRB1 (gamma-aminobutyric acid type A receptor subunit beta1)
- GABRB2 (gamma-aminobutyric acid type A receptor subunit beta2)
- GABRD (gamma-aminobutyric acid type A receptor subunit delta)
- GABRG2 (gamma-aminobutyric acid type A receptor subunit gamma2)
- GLUL (glutamate-ammonia ligase)
- GM10499
- GM8909
- GRIA1 (glutamate ionotropic receptor AMPA type subunit 1)
- GRIN1 (glutamate ionotropic receptor NMDA type subunit 1)
- GRIN2B (glutamate ionotropic receptor NMDA type subunit 2B)
- GSK3B (glycogen synthase kinase 3 beta)
- H2-BL
- H2-D1
- H2-K1
- H2-Q1
- H2-Q10
- H2-Q2
- H2-Q4
- H2-Q6
- H2-Q7
- HLA-A (major histocompatibility complex, class I, A)
- HMOX1 (heme oxygenase 1)
- HSPB1 (heat shock protein family B (small) member 1)
- HSPB2 (heat shock protein family B (small) member 2)
- IL1B (interleukin 1 beta)
- IL6R (interleukin 6 receptor)
- INPP5D (inositol polyphosphate-5-phosphatase D)
- JUN (Jun proto-oncogene, AP-1 transcription factor subunit)
- KLK1 (kallikrein 1)
- KLK1B1
- KLK1B11
- KLK1B16
- KLK1B21
- KLK1B22
- KLK1B24
- KLK1B26
- KLK1B27
- KLK1B3
- KLK1B4
- KLK1B5
- KLK1B8
- KLK1B9
- KLK3 (kallikrein related peptidase 3)
- MAP2K6 (mitogen-activated protein kinase kinase 6)
- MAP3K8 (mitogen-activated protein kinase kinase kinase 8)
- MAP3K9 (mitogen-activated protein kinase kinase kinase 9)
- MAPT (microtubule associated protein tau)
- MTOR (mechanistic target of rapamycin kinase)
- MYD88 (MYD88 innate immune signal transduction adaptor)
- NFATC2 (nuclear factor of activated T cells 2)
- NTF3 (neurotrophin 3)
- PIK3C2B (phosphatidylinositol-4-phosphate 3-kinase catalytic subunit type 2 beta)
- PIK3R1 (phosphoinositide-3-kinase regulatory subunit 1)
- PLA2G4A (phospholipase A2 group IVA)
- PLA2G5 (phospholipase A2 group V)
- PRKCA (protein kinase C alpha)
- PTPN6 (protein tyrosine phosphatase non-receptor type 6)
- PYCARD (PYD and CARD domain containing)
- SRF (serum response factor)
- SYK (spleen associated tyrosine kinase)
- TLR2 (toll like receptor 2)
- TNFRSF1A (TNF receptor superfamily member 1A)

Set: PMC7738628 F5
Study: PMC7738628
